Organism: Mus musculus
Source: singleCellBase
Tissue: Muscle

Markers, PMID 32248062 (2):
- Myh4 (myosin, heavy polypeptide 4, skeletal muscle)
- Tnnc2 (troponin C2, fast)

Cell type: Myonucler, Muscle
Papers: Temporal Dynamics and Heterogeneity of Cell Populations during Skeletal Muscle Regeneration
